Pathway: BIOCARTA_NPC_PATHWAY
Species: Homo sapiens
Database: MSigDB C2, Enrichment Map gene sets

Genes (9):
NUTF2, NUP62, RCC1, NUP214, RAN, NUP210, KPNA2, NUP153, RANBP2
